regulation of oligodendrocyte differentiation
Sus scrofa, Gene Ontology annotations

Any process that modulates the frequency, rate or extent of oligodendrocyte differentiation.

Identifier: GO:0048713
Parent terms: is a regulation of glial cell differentiation
Regulates: regulates oligodendrocyte differentiation
Child terms with annotated genes: positive regulation of oligodendrocyte differentiation (7); negative regulation of oligodendrocyte differentiation (4)
Aspect: biological process
Evidence codes: IEA electronic annotation; ISS sequence or structural similarity

Genes annotated directly (4):
- SLC45A3 (solute carrier family 45 member 3): involved in, IEA
- SOX1 (SRY-box transcription factor 1): involved in, IEA
- DUSP15 (dual specificity phosphatase 15): involved in, IEA
- OPALIN (oligodendrocytic myelin paranodal and inner loop protein): involved in, ISS

Further genes annotated to more specific terms (11):
- IL34 (interleukin 34)
- ZNF488 (zinc finger protein 488)
- NOTCH1 (notch receptor 1)
- TMEM98 (transmembrane protein 98)
- TNFRSF1B (TNF receptor superfamily member 1B)
- QKI (QKI, KH domain containing RNA binding)
- PTN (pleiotrophin)
- MDK (midkine)
- HES5 (hes family bHLH transcription factor 5)
- ZNF365 (zinc finger protein 365)
- HES1 (hes family bHLH transcription factor 1)
